# TCR signaling in naive CD4+ T cells

Organism: Rattus norvegicus
Source: NCI-Nature Pathway Interaction Database, Enrichment Map gene sets
Note: members projected from human orthologs

Genes (62):
Prkcq, Fyb1, Stk39, Sla2, Lck, Cd86, Lat, Csk, Shc1, Cd3d, Rasgrp1, Cd80, Gab2, Cd3g, RT1-Db1, Cbl, Lcp2, Ptpn6, Kras, Itk, Rap1a, Nras, Trpv6, Ptpn11, Cd4,
Plcg1, Rasgrp2, Stim1, Inpp5d, Akt1, Hras, Ikbkb, Sos1, Fyn, Rassf5, Zap70, Nck1, Map4k1, Ikbkg, Malt1, Traf6, Cd247, Prkce, Cd3e, Map3k14, Prkcb, Orai1, Chuk, Ptprc, Cd28,
Grap2, Grb2, Prkca, Vav1, Dbnl, Pten, Pdpk1, Flna, Sh3bp2, Map3k8, Bcl10, RT1-Da
